Organism: Homo sapiens
Source: ChEA3 tissue library, ovary
Content: genes co-expressed with the factor in samples of this tissue

Co-expressed genes (300):
TGFBR3L, RP11-350O14.18, LRRC26, BHLHA9, PRSS57, AMH, CITED4, RP11-192H23.4, ADAT3, SLC38A9, NKX2-5, PCSK1N, C11orf86, CTD-2139B15.1, BHLHE23, PDF, PRR23A, IRX1P1, SLC22A14, C15orf40, SNAI1P1, GPX4, CYP46A4P, SAPCD2P4, RP11-403B2.3,
RP11-404P21.9, ATP5F1D, CCDC85B, SAC3D1, HAGHL, LSM7, PPDPFL, RP1-215K18.4, PPP1R35, EVX1, ANTKMT, ZFP57, C1orf122, SCAND1, PAXX, PGM5P4, COMTD1, SF3A2, TIMM13, FAM229A, ZNRF4, SYCE1L, MMP17, PGP, ABHD17A,
MZT2B, RP11-498M14.2, CTC-280C13.1, ELK1P1, TLX3, NICOL1, NT5C, TMEM238, PITX3, RP11-723C11.2, PRR22, ENDOG, NPDC1, AC004556.1, RP11-616M22.9, GRAMD4P5, RP5-965K10.3, RPP25, RP11-368M16.10, BAG1, SNRPCP18, DNLZ, RP11-690C23.4, LAGE3, GAL,
CTU1, METRN, RP11-573D15.1, UBALD1, LOC440461, WNT6, OR2AI1P, FLYWCH2, MBD3, STUB1, FSTL3, TMEM89, PRDM12, TENT5B, HR, ASPHD1, PHLDA2, RP11-184C23.4, CD320, TSR3, B3GAT3, AURKAIP1, IRGC, UFSP1, INAFM1,
MCRIP2, HPDL, ABHD17AP8, SIRT6, FDX2, BCAR1P1, RP11-195F19.5, POLR2E, RP11-411G2.1, GALR2, DYNC2I2, MEX3D, RP11-366M4.19, BCAR1P2, CISD3, HCN2, RP5-862K6.4, ZNHIT2, MYDGF, SMIM45, UQCR11, PRTN3, RP11-274B21.3, DOHH, TPGS1,
BSG, MNX1, PODXL2, TMEM160, RP11-2C24.5, SMOX, RPS15, NDUFS6, SEMA3B, F8A3, OTP, LINC01556, RTP2, PRR35, RP11-577H5.1, PKMYT1, CKB, NANOS2, PPAN, AC254788.1, GAMT, BBLN, MACROD1, RILP, SAP30,
CFD, LRFN4, RNF126, RP11-347H15.6, MAD2L2, TLE6, RPUSD3, ZMYND19, TRIR, SSNA1, RPS19BP1, YDJC, CBARP, MRPL4, RP4-655L22.4, MPG, CLPP, ZCCHC13, UCN, TP53I13, CHRNA9, DOT1L, PIN1, RP3-426I6.2, PEX39,
C11orf91, SNRNP25, TMUB1, LORICRIN, MICOS13, CNFN, PNPLA2, CYBA, PUSL1, SLC25A10, AC245015.1, PLEKHJ1, ZFPM1, TRIM47, TUSC2, ITPKA, GAS2L1, HMG20B, MRPS34, CTD-2021A8.2, RP11-358N4.3, FOXF2, TSPO, RP11-348M3.2, HAPLN2,
SCT, LKAAEAR1, SRM, WDR54, SLX1A, NUDT8, CCND3, MZT2A, CEND1P1, MXD3, SLC39A3, CFAP119, ATAD3A, RAC3, KRTAP23-1, RP11-104G3.2, DPP7, AC005559.3, DRAP1, AC007325.4, MRPL12, STRA13, PRR7, C19orf73, NAA80,
AC007969.5, MTND5P34, FOXC2, TNFRSF12A, GPR6, TMEM114, VKORC1, TAF6L, FAM174C, GLRX2, G6PC3, MCAT, KRT10, HCFC1R1, NFKBIL1, RP11-564C4.4, RPL23AP1, C8orf58, CAMK2N2, ATP6V0C, RP1-43O17.2, CLTB, EPOP, SLC2A4RG, ADORA2B,
RPL29P32, NDUFA12P1, ADM5, NAA10, CIB1, RP11-80H5.5, CPLX1, LMO1, OVCA2, TOMM22P3, BARHL1, GFRA4, ANKRD13B, MRPL41, CDA, MRPS24, AC006548.26, RP11-1137G4.4, RCCD1, CDT1, RP11-259G18.1, FZD9, OR51A1P, MRPS25, CARD19,
PAQR4, HTRA2, TEDC2, SNAPC2, CSNK1G2, RP11-1223D19.5, HPCAL1, PDXP, RP4-756H11.4, H2AJ, PAM16, AC008694.3, TUSC1, TUFM, EIF3G, RP11-56P9.6, MYCLP1, MTFP1, HSPB1P2, WDR18, STUM, RP11-31K23.1, HSD17B10, CDKN2A, ZNF787

Transcription factor: HES4 (hes family bHLH transcription factor 4)
